Relations of Homo sapiens TIAL1 in curated interaction databases, through Pathway Commons

TIAL1 interacts with ACAA2 (BioGRID) [PMID 22939629]; AKAP8L (IntAct/BioGRID) [PMID 32296183]; ALDH5A1 (BioGRID) [PMID 22939629]; AOC1 (IntAct/BioGRID) [PMID 32296183]; APEX1 (BioGRID) [PMID 28986522]; BMI1 (BioGRID) [PMID 24457600]; BPIFA1 (IntAct/BioGRID) [PMID 32296183]; BRCA1 (BioGRID) [PMID 26831064]; C10orf55 (IntAct/BioGRID) [PMID 32296183]; CAMK2A (IntAct/BioGRID) [PMID 32296183]; CAND1 (IntAct/BioGRID) [PMID 21145461]; CCNF (BioGRID) [PMID 36114006]; CDC5L (IntAct) [PMID 20467437]; CELF1 (BioGRID) [PMID 29395067]; CELF4 (IntAct/BioGRID) [PMID 32296183]; CFTR (IntAct) [PMID 36012204]; CIT (BioGRID) [PMID 31586073]; COPS5 (IntAct/BioGRID) [PMID 21145461]; COPS6 (IntAct/BioGRID) [PMID 21145461]; COTL1 (BioGRID) [PMID 26344197]; CPEB4 (BioGRID) [PMID 29395067]; CREBBP (BioGRID) [PMID 32238831]; CUL1 (IntAct/BioGRID) [PMID 21145461]; CUL2 (IntAct/BioGRID) [PMID 21145461]; CUL3 (IntAct/BioGRID) [PMID 21145461].
TIAL1 interacts with CUL4A (IntAct/BioGRID) [PMID 21145461]; CUL4B (IntAct/BioGRID) [PMID 21145461]; CUL5 (IntAct/BioGRID) [PMID 21145461]; CUL7 (BioGRID) [PMID 24711643]; DAZAP1 (BioGRID) [PMID 26344197]; DAZAP2 (IntAct/BioGRID) [PMID 32296183]; DAZL (BioGRID) [PMID 29395067]; DCUN1D1 (IntAct/BioGRID) [PMID 21145461]; DUT (BioGRID) [PMID 26344197]; DZIP3 (IntAct/BioGRID) [PMID 28514442, 32460013, 33961781]; ELAVL1 (HPRD) [PMID 12855701]; EMC9 (BioGRID) [PMID 35271311]; ESR1 (IntAct/BioGRID) [PMID 31527615]; ESR2 (BioGRID) [PMID 29509190]; EZH2 (BioGRID) [PMID 27634302]; FAM120C (BioGRID) [PMID 29395067]; FAM168A (IntAct/BioGRID) [PMID 32296183]; FAM168B (IntAct/BioGRID) [PMID 32296183]; FAM83H (IntAct/BioGRID) [PMID 28514442, 33961781]; FN1 (BioGRID) [PMID 19738201]; FUBP1 (IntAct/BioGRID) [PMID 32296183]; FUBP3 (BioGRID) [PMID 29395067]; G3BP1 (BioGRID) [PMID 26777405]; GABARAP (IntAct) [PMID 20562859]; GABARAPL1 (IntAct) [PMID 20562859].
TIAL1 interacts with GABARAPL2 (IntAct) [PMID 20562859]; GADD45A (BioGRID) [PMID 20932473]; GRINA (IntAct/BioGRID) [PMID 32296183]; HNRNPU (HPRD) [PMID 12855701]; HSCB (IntAct/BioGRID) [PMID 28380382]; IGF2BP2 (BioGRID) [PMID 29395067]; INA (IntAct/BioGRID) [PMID 28514442]; INCA1 (IntAct/BioGRID) [PMID 32296183]; ITGA4 (BioGRID) [PMID 22623428]; KBTBD7 (IntAct/BioGRID) [PMID 26496610]; KIF2A (IntAct/BioGRID) [PMID 26496610]; KLF1 (IntAct/BioGRID) [PMID 32296183]; KRT31 (BioGRID) [PMID 34133714]; KRTAP8-1 (IntAct/BioGRID) [PMID 32296183]; MAGED1 (IntAct/BioGRID) [PMID 32296183]; MAP1LC3A (IntAct) [PMID 20562859]; MAP1LC3B (IntAct) [PMID 20562859]; MAPK1 (BioGRID) [PMID 20932473]; MAPK1IP1L (IntAct/BioGRID) [PMID 32296183]; MAPK3 (IntAct/BioGRID) [PMID 26496610]; MBNL1 (BioGRID) [PMID 22939629]; MBNL2 (IntAct/BioGRID) [PMID 32296183]; MEN1 (BioGRID) [PMID 35850772]; MIR106A (BioGRID) [PMID 28431233]; MIR106B (BioGRID) [PMID 28431233].
TIAL1 interacts with MIR145 (BioGRID) [PMID 28431233]; MIR199A1 (BioGRID) [PMID 28431233]; MIR20A (BioGRID) [PMID 28431233]; MIR29A (BioGRID) [PMID 28431233]; MIR29C (BioGRID) [PMID 28431233]; MIR34A (BioGRID) [PMID 28431233]; MIR9-2 (BioGRID) [PMID 28431233]; MIX23 (BioGRID) [PMID 26344197]; MKRN1 (BioGRID) [PMID 31640799]; MOV10 (IntAct) [PMID 34517762]; MRPL53 (BioGRID) [PMID 22939629]; MRPS28 (BioGRID) [PMID 22939629]; MYC (BioGRID) [PMID 35013218]; MYCN (BioGRID) [PMID 35013218]; NANOG (BioGRID) [PMID 26687479]; NEDD8 (IntAct/BioGRID) [PMID 21145461]; NUPR1 (BioGRID) [PMID 32780723]; OBSL1 (BioGRID) [PMID 24711643]; OTUD4 (BioGRID) [PMID 31138677]; PABPC1 (BioGRID) [PMID 29395067]; PCBP1 (BioGRID) [PMID 26344197]; PCBP2 (BioGRID) [PMID 26344197]; PCGF1 (BioGRID) [PMID 26687479]; PHB1 (BioGRID) [PMID 27025967]; PIR (BioGRID) [PMID 26344197].
TIAL1 interacts with PITRM1 (BioGRID) [PMID 33961781]; PLEKHA4 (BioGRID) [PMID 31091453]; POU5F1 (BioGRID) [PMID 26687479]; PRKN (BioGRID) [PMID 35256949]; PRR13 (IntAct/BioGRID) [PMID 32296183]; PRR20A (BioGRID) [PMID 32296183]; PRR20B (BioGRID) [PMID 32296183]; PRR20C (BioGRID) [PMID 32296183]; PRR20D (IntAct/BioGRID) [PMID 32296183]; PRR20E (BioGRID) [PMID 32296183]; PRRC2A (BioGRID) [PMID 29395067]; PTRHD1 (BioGRID) [PMID 26344197]; PUM1 (BioGRID) [PMID 29395067]; QKI (IntAct/BioGRID) [PMID 32296183]; RAB10 (BioGRID) [PMID 26344197]; RACK1 (BioGRID) [PMID 22939629]; RAF1 (BioGRID) [PMID 36244648]; RBM47 (BioGRID) [PMID 29395067]; RBMS1 (BioGRID) [PMID 29395067]; RBPMS2 (IntAct/BioGRID) [PMID 32296183]; RIGI (BioGRID) [PMID 32513696]; RNF26 (BioGRID) [PMID 32614325]; RPA1 (BioGRID) [PMID 24332808]; RPA2 (BioGRID) [PMID 24332808]; RPA3 (BioGRID) [PMID 24332808].
TIAL1 interacts with RSU1 (BioGRID) [PMID 26344197]; SARNP (BioGRID) [PMID 22939629]; SAV1 (IntAct/BioGRID) [PMID 28514442, 33961781]; SBDS (BioGRID) [PMID 22939629]; SCAMP3 (BioGRID) [PMID 22939629]; SCO2 (BioGRID) [PMID 22939629]; SF1 (IntAct) [PMID 26420826]; SF3B4 (BioGRID) [PMID 22939629]; SMN1 (IntAct/HPRD) [PMID 15304326]; SMN2 (IntAct/HPRD) [PMID 15304326]; SMUG1 (IntAct) [PMID 32296183]; SNRNP70 (BioGRID) [PMID 29802200]; SNRPA (IntAct/BioGRID) [PMID 32296183, 35271311]; SNW1 (IntAct) [PMID 20467437]; SOD1 (BioGRID) [PMID 22939629]; SOX2 (IntAct/BioGRID) [PMID 23667531]; SRI (BioGRID) [PMID 26344197]; SSBP1 (BioGRID) [PMID 26344197]; TARDBP (IntAct) [PMID 22193716, 29109149]; THY1 (BioGRID) [PMID 22939629]; TIA1 (HPRD) [PMID 12855701]; TOMM40 (BioGRID) [PMID 22939629]; TRIM25 (BioGRID) [PMID 29117863, 30342007]; TRIM28 (BioGRID) [PMID 29955894]; TRIM31 (BioGRID) [PMID 34650049].
TIAL1 interacts with TRIM67 (BioGRID) [PMID 36215168]; TRO (IntAct/BioGRID) [PMID 28514442, 33961781]; UBE2D2 (BioGRID) [PMID 22939629]; UBQLN2 (BioGRID) [PMID 33277362]; UFM1 (BioGRID) [PMID 22939629]; USE1 (IntAct) [PMID 19369418]; VCAM1 (IntAct/BioGRID) [PMID 19738201, 22623428]; VDAC1 (BioGRID) [PMID 22939629]; VPS37C (IntAct/BioGRID) [PMID 32296183]; XPO1 (BioGRID) [PMID 26673895]; YTHDF3 (BioGRID) [PMID 29395067]; ZFP36 (BioGRID) [PMID 29395067]; ZRANB1 (BioGRID) [PMID 35944360].